Organism: Homo sapiens
Source: Harmonizome dataset CCLE Cell Line Proteomics
Set type: cell line
Association: gene-cell line associations by differential expression of genes across cell lines
Measurement: protein expression by mass spectrometry

Genes (305):
DPYD, MYSM1, HLA-C, CYP27A1, SPINT2, TTC7A, MIS18BP1, PJA1, IFT54, LRRC45, TIMM23, IGFBP4, FRY, BSCL2, HDAC9, MSH3, EIF4G2, CEP170, LIX1L, CENPU, UBE2E2, MRPL54, NRBF2, SPPL2A, PTGR2,
PTRH1, LY75, F2R, PRSS23, RASAL3, IDI1, RAB34, BAG1, SERINC5, CKMT1A, SMCHD1, FKBPL, LPIN2, EIF2S1, G6PC3, UBE2Q1, STX7, PLEC, TEAD2, STRBP, IMMT, ITM2C, CDH4, TGIF1, TYSND1,
SEPHS1, SLC25A25, ELK1, DMAC2L, UTP3, CLSPN, NCKAP1, PAN2, SLC27A2, FZR1, ATP5F1A, BLTP3A, ATXN3, DIDO1, EVL, HEATR1, ZBTB7A, RAD51AP1, PDCD5, TMEM186, KEAP1, JPH1, CLIP2, CRK, DAGLB,
APOBEC3F, GPN1, PRDX5, AQR, NOPCHAP1, MIER1, KPNB1, P3H4, PIKFYVE, TNKS, TSEN54, RACK1, EIF4G1, RPL14, XRCC6, MKI67, PSMA2, TMEM179B, SRPRA, MAGEA2, XRN1, MRPL41, LMBRD1, RFX2, SMAD3,
EIF4H, IFT88, ZNF511, ALKBH4, CBS, NUS1P3, ZC3H8, EIF2AK3, RBM26, NOVA2, ESPL1, TIMM29, INTS1, MAP4K4, SPRY2, BOLA3, POLR2D, MANBAL, FBXL15, GBP4, DDX1, NIFK, RRP1B, DXO, UBTD1,
SLC7A11, SEL1L3, ACSL3, SYTL5, RTN1, MAP3K4, GNG7, KIF4B, GPRIN3, YY1AP1, JAGN1, B4GALT3, RNF181, TUBA1C, KIAA1217, MID1IP1, COPRS, SCN11A, ATXN7L3B, HLA-DRB1, ERC1, LRMDA, JAK3, AP4E1, PYCR2,
FBXO6, DSN1, SC5D, DDX4, SCLT1, NECTIN2, HSPA1A, MSRA, NCAPG2, PRRC2B, MTX1, RAB25, AMFR, DDI2, LIMA1, ESS2, POLR1D, GPBP1, KLF10, ALG10, RPL5, STAMBP, MECR, EEFSEC, FTL,
RPL24, ABI1, SNX24, NARS2, NEIL2, RAD50, PODXL, DTYMK, PSMC1, STIM1, MRPS30, EEF1D, PSMF1, NCLN, DDOST, YIF1B, LMBRD2, ITGA7, VPS4B, GSTZ1, CHP1, SINHCAF, SFMBT1, PAK3, ACD,
HEATR5A, AFG3L2, SLC18A1, TUBB4B, HARS1, TMEM11, TAF10, DSTN, MRPS31, KIF3A, VTI1B, MAP2, INSL3, PUDP, RBBP8, SLC25A6, ANKRD30A, SMN1, RAB3GAP2, DDR1, GOLGA2, NDUFA13, CTHRC1, TOMM7, RPS16,
CLGN, BAG4, SELENOT, POU2F1, FBXO11, EML4, CENPI, FUCA2, TLK2, TAP1, PGS1, ARID1A, SLC9A8, HMMR, CALML3, ETHE1, PRPF6, TRMT61A, PRMT2IP, PPFIBP1, PARD3B, CCNL2, RBM28, HSPA9, ZNF48,
RBM38, P3H3, SMDT1, SYP, TLCD4, PDK3, ADK, RREB1, CHML, RPS7, VPS52, TOR1AIP1, ACO2, COMMD8, NOP14, KIF18B, RAB3IL1, AKAP4, TMF1, LRRC40, CALM2, QRSL1, ZNF280C, BCAS1, GSTO1,
NTPCR, WDR13, RDH14, ADAM15, ARHGAP32, CORO1B, MRPL53, HMGN3, ERBIN, PABPC4, MSH6, SRM, RPUSD4, ATG4B, SNRNP27, CCDC97, MICOS13, PDP1, NSMCE4A, TJAP1, TSPAN8, SLC38A7, IL18, UBE2D2, CRTC3,
MARCHF5, AGPAT2, ETFA, BUB3, MRGBP

Set: A498_KIDNEY
Renal Cell Carcinoma cell line (Cancer Cell Line Encyclopedia)
Link: https://depmap.org/portal/cell_line/A498_KIDNEY
